Gastrointestinal Neoplasms
Homo sapiens, DisGeNET, curated associations

UMLS: C0017185
Class: Neoplastic Process

Associated genes (4):
- APC (APC regulator of Wnt signaling pathway): score 0.33; CTD; 1 papers
- ERBB2 (erb-b2 receptor tyrosine kinase 2): score 0.32; CTD; 1 papers
- HIC1 (HIC ZBTB transcriptional repressor 1): score 0.30; CTD; 1 papers
- GDF15 (growth differentiation factor 15): score 0.30; CTD; 1 papers
